# VRK1

Organism: Homo sapiens
Source: miEAA, NPInter mature

microRNAs (33):
- hsa-miR-1283
- hsa-miR-146a-3p
- hsa-miR-15b-3p
- hsa-miR-16-1-3p
- hsa-miR-16-2-3p
- hsa-miR-183-3p
- hsa-miR-195-3p
- hsa-miR-19a-3p
- hsa-miR-19b-1-5p
- hsa-miR-219a-2-3p
- hsa-miR-297
- hsa-miR-302b-3p
- hsa-miR-302d-3p
- hsa-miR-3145-3p
- hsa-miR-3163
- hsa-miR-33a-3p
- hsa-miR-340-3p
- hsa-miR-374a-3p
- hsa-miR-4307
- hsa-miR-493-3p
- hsa-miR-496
- hsa-miR-508-3p
- hsa-miR-513a-3p
- hsa-miR-520d-3p
- hsa-miR-524-3p
- hsa-miR-548n
- hsa-miR-548t-5p
- hsa-miR-561-3p
- hsa-miR-567
- hsa-miR-568
- hsa-miR-569
- hsa-miR-590-3p
- hsa-miR-938
